Relations of Homo sapiens VWA8 in curated interaction databases, through Pathway Commons

VWA8 interacts with AARS2 (BioGRID) [PMID 34079125]; ABHD10 (BioGRID) [PMID 33961781]; ACAD9 (BioGRID) [PMID 32877691]; ACAT1 (BioGRID) [PMID 32877691]; ACOT1 (BioGRID) [PMID 32877691]; ACOT2 (BioGRID) [PMID 32877691]; ACSM5 (BioGRID) [PMID 33961781]; AFG3L2 (BioGRID) [PMID 32877691]; AGPS (BioGRID) [PMID 34079125]; AIFM1 (BioGRID) [PMID 34079125]; AK4 (BioGRID) [PMID 32877691, 33961781]; ALAS1 (BioGRID) [PMID 32877691]; ALDH2 (BioGRID) [PMID 32877691]; AMACR (BioGRID) [PMID 33961781]; AMBRA1 (BioGRID) [PMID 30166453]; ARMC8 (BioGRID) [PMID 29911972, 33961781]; ATAD3B (BioGRID) [PMID 32877691]; ATP5F1B (BioGRID) [PMID 32877691]; ATP5PB (BioGRID) [PMID 32877691]; ATP5PF (BioGRID) [PMID 32877691]; ATP5PO (BioGRID) [PMID 32877691]; ATPAF1 (BioGRID) [PMID 32877691]; AUH (BioGRID) [PMID 32877691]; AURKAIP1 (IntAct/BioGRID) [PMID 29568061]; BCL2L14 (IntAct/BioGRID) [PMID 30833792].
VWA8 interacts with BCS1L (BioGRID) [PMID 32877691]; BMP5 (IntAct/BioGRID) [PMID 28514442, 33961781]; BMP7 (IntAct/BioGRID) [PMID 26186194, 28514442, 33961781]; BRD1 (BioGRID) [PMID 31753913]; C1QBP (BioGRID) [PMID 32877691]; C1QTNF8 (BioGRID) [PMID 33961781]; C20orf96 (BioGRID) [PMID 33961781]; C8orf82 (BioGRID) [PMID 32877691]; C9orf78 (BioGRID) [PMID 35241646]; CAT (IntAct/BioGRID) [PMID 29568061, 32877691]; CCDC90B (BioGRID) [PMID 32877691]; CD74 (IntAct/BioGRID) [PMID 30833792]; CDC23 (IntAct/BioGRID) [PMID 26496610]; CFH (BioGRID) [PMID 34943047]; CFTR (IntAct) [PMID 26618866]; CIT (BioGRID) [PMID 31586073]; CLEC11A (IntAct/BioGRID) [PMID 26186194, 28514442, 33961781]; CLEC16A (BioGRID) [PMID 36538041]; CLPP (BioGRID) [PMID 31056398, 32628020]; CLPTM1L (BioGRID) [PMID 32877691]; CLPX (BioGRID) [PMID 32877691]; CLUH (BioGRID) [PMID 32877691]; COX4I1 (BioGRID) [PMID 34079125]; COX8A (BioGRID) [PMID 34079125]; CS (BioGRID) [PMID 32877691, 34079125].
VWA8 interacts with CSNK2A2 (BioGRID) [PMID 35271311]; CUL3 (BioGRID) [PMID 35563538]; DAP3 (BioGRID) [PMID 32877691]; DDX28 (BioGRID) [PMID 32877691]; DERL1 (BioGRID) [PMID 34079125]; DHTKD1 (BioGRID) [PMID 32877691]; DKKL1 (IntAct/BioGRID) [PMID 28514442, 33961781]; DLAT (BioGRID) [PMID 32877691]; DLST (BioGRID) [PMID 32877691]; DNAJA3 (BioGRID) [PMID 33957083]; DNAJC15 (BioGRID) [PMID 33957083]; ECHS1 (BioGRID) [PMID 32877691]; EEF1D (IntAct/BioGRID) [PMID 28514442, 33961781]; EGLN3 (BioGRID) [PMID 26972000]; ELAC2 (BioGRID) [PMID 32877691]; ENDOV (IntAct/BioGRID) [PMID 26186194, 28514442, 33961781]; ERAL1 (BioGRID) [PMID 32877691]; ERLIN2 (BioGRID) [PMID 32877691]; ESR2 (BioGRID) [PMID 29509190]; ETFA (BioGRID) [PMID 32877691]; ETFB (BioGRID) [PMID 32877691]; EXD2 (BioGRID) [PMID 32877691]; FAF2 (BioGRID) [PMID 32877691]; FAHD1 (BioGRID) [PMID 33961781]; FAM174A (BioGRID) [PMID 33961781].
VWA8 interacts with FAM83A (BioGRID) [PMID 33961781]; FASTKD2 (BioGRID) [PMID 32877691]; FASTKD3 (IntAct) [PMID 20869947]; FASTKD5 (BioGRID) [PMID 32877691]; FHIP2B (IntAct) [PMID 34882091]; FLAD1 (BioGRID) [PMID 32877691]; FOXA1 (BioGRID) [PMID 27926873, 30572598]; FOXF2 (BioGRID) [PMID 33961781]; FOXRED2 (BioGRID) [PMID 33961781]; GARS1 (BioGRID) [PMID 32877691]; GATB (BioGRID) [PMID 32877691]; GATD3 (BioGRID) [PMID 32877691]; GCDH (BioGRID) [PMID 33961781]; GFM1 (BioGRID) [PMID 32877691]; GFM2 (BioGRID) [PMID 32877691]; GID8 (BioGRID) [PMID 33961781]; GLS (BioGRID) [PMID 32877691]; GPR45 (BioGRID) [PMID 33961781]; GRPEL1 (BioGRID) [PMID 32877691]; GRSF1 (BioGRID) [PMID 29395067, 32877691]; GSK3B (BioGRID) [PMID 32877691]; GTPBP10 (BioGRID) [PMID 32877691]; GUF1 (BioGRID) [PMID 32877691]; HADH (BioGRID) [PMID 32877691]; HADHA (BioGRID) [PMID 32877691].
VWA8 interacts with HECTD3 (BioGRID) [PMID 33961781]; HIF1A (BioGRID) [PMID 27320910]; HINT2 (BioGRID) [PMID 32877691]; HNRNPH1 (BioGRID) [PMID 35271311]; HSCB (IntAct/BioGRID) [PMID 28380382, 33957083]; HSD17B4 (BioGRID) [PMID 32877691]; HSDL2 (BioGRID) [PMID 32877691]; HSPA12B (BioGRID) [PMID 33961781]; HSPB8 (IntAct/BioGRID) [PMID 28514442, 32707033, 33961781]; HSPD1 (IntAct/BioGRID) [PMID 29568061]; HSPE1 (BioGRID) [PMID 32877691]; HTRA2 (IntAct/BioGRID) [PMID 31617661]; IARS2 (BioGRID) [PMID 32877691]; IDI1 (IntAct/BioGRID) [PMID 26186194, 28514442, 33961781]; IMMP2L (IntAct/BioGRID) [PMID 31617661]; IQCJ-SCHIP1 (BioGRID) [PMID 33961781]; IRF2 (IntAct/BioGRID) [PMID 30833792]; KEAP1 (IntAct/BioGRID) [PMID 19615732]; KERA (IntAct/BioGRID) [PMID 28514442, 33961781]; KGD4 (BioGRID) [PMID 32877691]; KIF14 (BioGRID) [PMID 31586073]; KIF20A (BioGRID) [PMID 31586073]; LARS2 (BioGRID) [PMID 32877691]; LCA5 (IntAct/BioGRID) [PMID 26638075]; LETM1 (BioGRID) [PMID 32877691].
VWA8 interacts with LGR4 (BioGRID) [PMID 24639526]; LONP1 (BioGRID) [PMID 32877691]; LOX (BioGRID) [PMID 33961781]; LRPPRC (BioGRID) [PMID 32877691]; LYRM4 (BioGRID) [PMID 32877691]; MALSU1 (BioGRID) [PMID 33961781]; MCUB (BioGRID) [PMID 32877691]; MCUR1 (BioGRID) [PMID 32877691]; MDH2 (BioGRID) [PMID 32877691]; MEGF10 (IntAct/HPRD) [PMID 12421765, 14681467]; METTL15 (BioGRID) [PMID 32877691]; METTL17 (BioGRID) [PMID 32877691]; MGME1 (BioGRID) [PMID 32877691]; MGST3 (IntAct) [PMID 29568061]; MMAB (BioGRID) [PMID 32877691]; MRM1 (BioGRID) [PMID 29568061]; MRM2 (BioGRID) [PMID 33961781]; MRPL1 (BioGRID) [PMID 32877691]; MRPL10 (BioGRID) [PMID 32877691]; MRPL11 (BioGRID) [PMID 32877691]; MRPL12 (BioGRID) [PMID 32877691]; MRPL13 (BioGRID) [PMID 32877691]; MRPL15 (BioGRID) [PMID 32877691]; MRPL19 (BioGRID) [PMID 32877691]; MRPL2 (BioGRID) [PMID 32877691].
VWA8 interacts with MRPL20 (BioGRID) [PMID 32877691]; MRPL21 (BioGRID) [PMID 32877691]; MRPL23 (BioGRID) [PMID 32877691]; MRPL27 (BioGRID) [PMID 32877691]; MRPL28 (BioGRID) [PMID 32877691]; MRPL3 (BioGRID) [PMID 32877691]; MRPL37 (BioGRID) [PMID 32877691]; MRPL38 (BioGRID) [PMID 32877691]; MRPL4 (BioGRID) [PMID 32877691]; MRPL40 (BioGRID) [PMID 32877691]; MRPL41 (BioGRID) [PMID 32877691]; MRPL42 (BioGRID) [PMID 32877691]; MRPL43 (BioGRID) [PMID 32877691]; MRPL44 (BioGRID) [PMID 32877691]; MRPL45 (BioGRID) [PMID 32877691]; MRPL46 (BioGRID) [PMID 32877691]; MRPL47 (BioGRID) [PMID 32877691]; MRPL48 (BioGRID) [PMID 32877691]; MRPL49 (BioGRID) [PMID 32877691]; MRPL50 (BioGRID) [PMID 32877691]; MRPL55 (BioGRID) [PMID 32877691]; MRPL57 (BioGRID) [PMID 32877691]; MRPL58 (BioGRID) [PMID 32877691]; MRPL9 (BioGRID) [PMID 32877691]; MRPS10 (BioGRID) [PMID 32877691].
VWA8 interacts with MRPS12 (BioGRID) [PMID 32877691]; MRPS14 (BioGRID) [PMID 32877691]; MRPS16 (BioGRID) [PMID 32877691]; MRPS17 (BioGRID) [PMID 32877691]; MRPS18B (BioGRID) [PMID 32877691]; MRPS18C (BioGRID) [PMID 32877691]; MRPS2 (BioGRID) [PMID 32877691]; MRPS22 (BioGRID) [PMID 32877691]; MRPS23 (BioGRID) [PMID 32877691]; MRPS24 (BioGRID) [PMID 32877691, 33961781]; MRPS25 (BioGRID) [PMID 32877691]; MRPS26 (BioGRID) [PMID 32877691]; MRPS27 (BioGRID) [PMID 32877691]; MRPS28 (BioGRID) [PMID 32877691]; MRPS30 (BioGRID) [PMID 32877691]; MRPS31 (BioGRID) [PMID 32877691]; MRPS33 (BioGRID) [PMID 32877691]; MRPS34 (BioGRID) [PMID 32877691]; MRPS35 (BioGRID) [PMID 32877691]; MRPS5 (BioGRID) [PMID 32877691]; MRPS6 (BioGRID) [PMID 32877691]; MRPS7 (BioGRID) [PMID 32877691]; MRPS9 (BioGRID) [PMID 32877691]; MRRF (BioGRID) [PMID 32877691]; MTERF3 (BioGRID) [PMID 32877691].
VWA8 interacts with MTG1 (BioGRID) [PMID 32877691]; MTG2 (BioGRID) [PMID 32877691]; MTIF2 (BioGRID) [PMID 32877691]; MTIF3 (BioGRID) [PMID 32877691]; MTNAP1 (BioGRID) [PMID 32877691]; MTPAP (BioGRID) [PMID 32877691]; MTRES1 (BioGRID) [PMID 32877691]; MTRF1 (BioGRID) [PMID 32877691]; MTRF1L (BioGRID) [PMID 32877691]; MTRFR (BioGRID) [PMID 32877691]; NDUFA12 (BioGRID) [PMID 32877691]; NDUFA2 (BioGRID) [PMID 32877691]; NDUFA5 (BioGRID) [PMID 32877691]; NDUFA6 (BioGRID) [PMID 32877691]; NDUFA7 (BioGRID) [PMID 32877691]; NDUFA9 (BioGRID) [PMID 32877691]; NDUFAB1 (BioGRID) [PMID 32877691]; NDUFAF1 (BioGRID) [PMID 32877691]; NDUFAF2 (BioGRID) [PMID 32877691]; NDUFAF3 (BioGRID) [PMID 32877691]; NDUFAF4 (BioGRID) [PMID 32877691]; NDUFS1 (BioGRID) [PMID 32877691]; NDUFS2 (BioGRID) [PMID 32877691]; NDUFS3 (BioGRID) [PMID 32877691]; NDUFS4 (BioGRID) [PMID 32877691].
VWA8 interacts with NDUFS6 (BioGRID) [PMID 32877691]; NDUFS7 (BioGRID) [PMID 32877691]; NDUFS8 (BioGRID) [PMID 32877691]; NDUFV1 (BioGRID) [PMID 32877691]; NDUFV2 (BioGRID) [PMID 32877691]; NDUFV3 (BioGRID) [PMID 32877691]; NEFM (BioGRID) [PMID 33961781]; NFS1 (BioGRID) [PMID 32877691]; NGRN (BioGRID) [PMID 32877691]; NIPSNAP1 (BioGRID) [PMID 32877691]; NIPSNAP2 (BioGRID) [PMID 32877691]; NME4 (BioGRID) [PMID 32877691]; NNT (BioGRID) [PMID 32877691]; NT5C3A (IntAct/BioGRID) [PMID 30833792]; NTPCR (BioGRID) [PMID 32877691]; NTRK1 (BioGRID) [PMID 25921289]; NUDCD1 (IntAct/BioGRID) [PMID 25036637]; NUDT12 (IntAct/BioGRID) [PMID 26186194, 28514442, 33961781]; NXT2 (BioGRID) [PMID 35271311]; OAT (BioGRID) [PMID 32877691]; OGDH (BioGRID) [PMID 32877691]; OTC (BioGRID) [PMID 32877691]; PAM16 (BioGRID) [PMID 32877691]; PARP16 (IntAct/BioGRID) [PMID 26186194, 28514442, 33961781]; PDE12 (BioGRID) [PMID 32877691].
VWA8 interacts with PDHA1 (BioGRID) [PMID 32877691, 34079125]; PDHB (BioGRID) [PMID 32877691]; PDK1 (IntAct/BioGRID) [PMID 26496610, 29568061]; PDK3 (BioGRID) [PMID 32877691]; PEX5 (BioGRID) [PMID 32877691]; PHB1 (BioGRID) [PMID 32877691]; PLEKHA4 (BioGRID) [PMID 31091453]; PMPCA (BioGRID) [PMID 32877691]; PMPCB (BioGRID) [PMID 32877691]; PNPT1 (BioGRID) [PMID 32877691]; POLDIP2 (BioGRID) [PMID 32877691]; PPA2 (BioGRID) [PMID 32877691]; PPIF (BioGRID) [PMID 32877691]; PRDX3 (BioGRID) [PMID 32877691]; PRORP (BioGRID) [PMID 32877691]; PROSER2 (IntAct/BioGRID) [PMID 28514442, 33961781]; PRPF8 (BioGRID) [PMID 28515276]; PRR27 (BioGRID) [PMID 33961781]; PTCD1 (BioGRID) [PMID 33961781]; PTCD3 (BioGRID) [PMID 32877691]; PYCR1 (BioGRID) [PMID 32877691]; PYCR2 (BioGRID) [PMID 32877691]; QRSL1 (BioGRID) [PMID 32877691, 33961781]; RAF1 (BioGRID) [PMID 36244648]; RASL10B (BioGRID) [PMID 33961781].
VWA8 interacts with RHOG (BioGRID) [PMID 31871319]; RIPK4 (IntAct/BioGRID) [PMID 26972000]; RMND1 (BioGRID) [PMID 32877691]; RMND5A (BioGRID) [PMID 29911972, 33961781]; RPL23 (BioGRID) [PMID 32877691]; RPP30 (BioGRID) [PMID 35271311]; RPTOR (BioGRID) [PMID 32877691]; RPUSD3 (BioGRID) [PMID 32877691]; RPUSD4 (BioGRID) [PMID 32877691]; RTN4IP1 (BioGRID) [PMID 32877691]; S100A4 (BioGRID) [PMID 33961781]; S100A6 (BioGRID) [PMID 33961781]; SARS2 (BioGRID) [PMID 33961781]; SCHIP1 (BioGRID) [PMID 33961781]; SCLT1 (IntAct/BioGRID) [PMID 26638075]; SCP2 (BioGRID) [PMID 32877691]; SHC2 (BioGRID) [PMID 33961781]; SHMT2 (BioGRID) [PMID 32877691]; SIRT4 (IntAct) [PMID 25525879]; SLIRP (BioGRID) [PMID 32877691]; SMARCB1 (IntAct/BioGRID) [PMID 30108113, 34591612]; SNX27 (BioGRID) [PMID 34315543]; SQSTM1 (BioGRID) [PMID 34079125]; SSBP1 (BioGRID) [PMID 32877691]; STOML2 (BioGRID) [PMID 32877691].
VWA8 interacts with SUCLA2 (BioGRID) [PMID 32877691]; SUPV3L1 (BioGRID) [PMID 32877691]; TACO1 (BioGRID) [PMID 32877691]; TBRG4 (BioGRID) [PMID 32877691]; TFAM (BioGRID) [PMID 32877691]; THEM4 (BioGRID) [PMID 32877691]; TIMM44 (BioGRID) [PMID 32877691]; TIMM50 (BioGRID) [PMID 33961781]; TMEM70 (BioGRID) [PMID 32877691]; TNIP2 (BioGRID) [PMID 27609421]; TOP3B (BioGRID) [PMID 35748872]; TRAP1 (BioGRID) [PMID 34079125]; TRIM10 (BioGRID) [PMID 33961781]; TRIM21 (BioGRID) [PMID 32051585]; TRIM43 (BioGRID) [PMID 33961781]; TRIM67 (BioGRID) [PMID 36215168]; TRMT10C (BioGRID) [PMID 32877691]; TRMT61B (IntAct/BioGRID) [PMID 29568061]; TRUB2 (BioGRID) [PMID 32877691]; TSFM (BioGRID) [PMID 32877691]; TSR1 (BioGRID) [PMID 35271311]; TTC28 (BioGRID) [PMID 32877691]; TUFM (BioGRID) [PMID 32877691]; TWNK (BioGRID) [PMID 32877691]; UBAC2 (BioGRID) [PMID 32877691].
VWA8 interacts with UCN3 (BioGRID) [PMID 33961781]; UQCRFS1 (BioGRID) [PMID 33961781]; VARS2 (BioGRID) [PMID 32877691]; VIRMA (BioGRID) [PMID 29507755]; WDR76 (BioGRID) [PMID 31353912]; YARS2 (BioGRID) [PMID 33961781]; ZBTB3 (BioGRID) [PMID 33961781]; ZRANB1 (BioGRID) [PMID 35944360].